X-linked thrombocytopenia with beta-thalassemia
Xenopus tropicalis, Alliance of Genome Resources disease annotations

A hematopoietic system disease characterized by variable thrombocytopenia, hemolytic anemia, splenomegaly, and abnormalities in hemoglobin chain synthesis resulting in imbalance between the alpha and beta chains that has material basis in homozygous or hemizygous missense mutation in the DNA binding domain of the GATA1 gene on chromosome Xp11.23.

Identifier: DOID:0111767
Synonyms: beta-thalassemia-X-linked thrombocytopenia syndrome; thrombocytopenia, platelet dysfunction, hemolysis, and imbalanced globin synthesis; XLTT
Parent terms: is a X-linked recessive disease; is a beta thalassemia; is a thrombocytopenia; is a Hemolysis
Evidence codes: IEA electronic annotation

Associated genes (1):
- gata1 (GATA binding protein 1): implicated via orthology, IEA based on GATA1 (Hsa)
